Organism: Drosophila melanogaster
Source: Alliance of Genome Resources disease annotations
Evidence codes: IEA electronic annotation

Associated genes (3):
- CG17760 (uncharacterized protein): implicated via orthology, IEA based on GNAQ (Hsa)
- CG30054 (uncharacterized protein): implicated via orthology, IEA based on GNAQ (Hsa)
- Galphaq (G protein alpha subunit q): implicated via orthology, IEA based on GNAQ (Hsa)

Disease: familial multiple nevi flammei
A capillary disease characterized by dark red to purple, nonelevated, sharply circumscribed patches which blanch on pressure with a glass, do not spontaneously regress, and have normal rates endothelial cell turnover.
Identifier: DOID:0111529
Synonyms: capillary malformations; CMAL; CMC; Congenital Capillary Malformations; congenital capillary malformations, 1; familial multiple port-wine stains
Parent terms: is a capillary disease; is a Port-Wine Stain; is a Vascular Malformations
